# mll3

Organism: Homo sapiens
Source: Harmonizome dataset GeneRIF Biological Term Annotations
Set type: biological term
Association: gene-biological term associations from literature-supported statements describing functions of genes
Measurement: association by literature curation

Genes (15):
- AMBP (alpha-1-microglobulin/bikunin precursor)
- HOXB9 (homeobox B9)
- HOXC6 (homeobox C6)
- KDM6A (lysine demethylase 6A)
- KMT2A (lysine methyltransferase 2A)
- KMT2B (lysine methyltransferase 2B)
- KMT2C (lysine methyltransferase 2C)
- KMT2D (lysine methyltransferase 2D)
- KMT2E (lysine methyltransferase 2E (inactive))
- PAGR1 (PAXIP1 associated glutamate rich protein 1)
- PAXIP1 (PAX interacting protein 1)
- PTCH1 (patched 1)
- SMARCB1 (SWI/SNF related BAF chromatin remodeling complex subunit B1)
- TP53 (tumor protein p53)
- VDAC1 (voltage dependent anion channel 1)
